blood vasculature
Danio rerio, ZFIN single-gene phenotypes, by affected structure or process

Is an interconnected tubular multi-tissue structure that contains blood that is actively transported around the organism.

Identifier: ZFA:0001079
Parent terms: is a cavitated compound organ; is a vasculature
Child terms with annotated genes: artery (347); vein (257); cardinal system (114); capillary (17); blood vessel (681); iris blood vessels (1)
Aspect: zebrafish anatomy
Further genes annotated only to more specific terms: 676

Genes whose perturbation gives this phenotype (25):
- acvrl1 (activin A receptor like type 1): (quality) acvrl1<y6/y6> ZDB-PUB-060503-2
- adgrl2a (adhesion G protein-coupled receptor L2a): (hippo signaling increased process quality) adgrl2a<uto63/uto63>; ia49Tg; s843Tg (AB) ZDB-PUB-210929-30; (endothelial cell decreased thickness) adgrl2a<uto63/uto63>; s843Tg (AB) ZDB-PUB-210929-30
- apol1 (apolipoprotein L1): (blood plasma decreased amount) lri500Tg + MO3-apol1 ZDB-PUB-160504-7
- arhgef7b (Rho guanine nucleotide exchange factor 7b): (broken) arhgef7b<m292/m292> (IND) ZDB-PUB-070629-9
- birc2 (baculoviral IAP repeat containing 2): (degenerate) birc2<s805/s805> ZDB-PUB-071016-8; (degenerate) s843Tg + MO1-birc2 ZDB-PUB-071016-8
- ccm2 (CCM2 scaffold protein): (obstructed) y1Tg + MO1-ccm2 ZDB-PUB-090123-10; (obstructed) ccm2<hi296aTg/hi296aTg>; y1Tg ZDB-PUB-090123-10
- cxxc1b (CXXC finger protein 1b): (decreased amount) y1Tg + MO1-cxxc1b ZDB-PUB-061020-25
- etsrp (ETS1-related protein): (spatial pattern) s843Tg + MO2-etsrp ZDB-PUB-200708-10; (decreased distribution) s843Tg + MO2-etsrp ZDB-PUB-200708-10; (spatial pattern) etsrp<y11/y11>; s843Tg ZDB-PUB-200708-10; 7 more
- fabp4a (fatty acid binding protein 4a): (increased permeability) s843Tg + CRISPR1-fabp4a ZDB-PUB-170427-6
- fgf3 (fibroblast growth factor 3): (lacks all parts of type hypophyseal artery) fgf3<t24152/t24152>; s896Tg ZDB-PUB-130222-26; (lacks all parts of type hypophyseal capillary) fgf3<t24152/t24152>; s896Tg ZDB-PUB-130222-26
- heg1 (heart development protein with EGF like domains 1): (obstructed) y1Tg + MO1-heg1 ZDB-PUB-090123-10
- hexb (hexosaminidase subunit beta): (broken) WT + MO1-hexb + MO2-hexb ZDB-PUB-090429-4
- kdrl (kinase insert domain receptor like): (quality) kdrl<y17/y17> ZDB-PUB-060503-2
- lama4 (laminin subunit alpha 4): (broken) WT + MO1-lama4 ZDB-PUB-070806-6
- lclat1 (lysocardiolipin acyltransferase 1): (decreased amount) WT + MO3-lclat1 ZDB-PUB-080414-6; (decreased amount) zf528Tg + MO3-lclat1 ZDB-PUB-080414-6; (decreased amount) la781Tg + MO3-lclat1 ZDB-PUB-080414-6
- mig: (quality) mig<m247> (AB) ZDB-PUB-060503-2
- npas4l (neuronal PAS domain protein 4 like): (lacks parts or has fewer parts of type blood vessel) s843Tg + MO1-npas4l + MO2-npas4l ZDB-PUB-160716-21; (lacks parts or has fewer parts of type blood vessel) npas4l<s5/s5>; s843Tg ZDB-PUB-160716-21; (lacks parts or has fewer parts of type blood vessel) npas4l<s5/+>; npas4l<bns59/+>; s843Tg ZDB-PUB-160716-21; 1 more
- plcg1 (phospholipase C, gamma 1): (quality) plcg1<m582/m582> (AB) ZDB-PUB-060503-2; (quality) plcg1<y10/y10> ZDB-PUB-060503-2
- plxnd1 (plexin D1): (quality) plxnd1<fov01b/fov01b> ZDB-PUB-060503-2; (quality) plxnd1<fv109k> ZDB-PUB-060503-2
- rab5c (RAB5C, member RAS oncogene family): (broken) WT + MO2-rab5c + MO3-rab5c ZDB-PUB-090429-4
- sirt1 (sirtuin 1): (hemorrhagic) y1Tg + MO2-sirt1 ZDB-PUB-071023-16
- smad9 (SMAD family member 9): (misrouted) zf531Tg + MO1-smad9 ZDB-PUB-180531-12
- sra: (hemorrhagic) sra<s877/s877> (TL) ZDB-PUB-070614-17
- tal1 (T-cell acute lymphocytic leukemia 1): (lacks parts or has fewer parts of type blood vessel) s843Tg + MO4-tal1 ZDB-PUB-160716-21
- unm_m521: (quality) unm_m521<m521> (AB) ZDB-PUB-060503-2
